# compound 6g [PMID: 30633509]

Organism: Homo sapiens
Source: Probes & Drugs

Targets (16):
- TUBB (tubulin beta class I): biochemical pActivity 6.15
- TUBB8 (tubulin beta 8 class VIII): biochemical pActivity 6.15
- TUBA3C (tubulin alpha 3c): biochemical pActivity 6.15
- TUBB3 (tubulin beta 3 class III): biochemical pActivity 6.15
- TUBB2B (tubulin beta 2B class IIb): biochemical pActivity 6.15
- TUBA1C (tubulin alpha 1c): biochemical pActivity 6.15
- TUBB6 (tubulin beta 6 class V): biochemical pActivity 6.15
- TUBB4A (tubulin beta 4A class IVa): biochemical pActivity 6.15
- TUBA1A (tubulin alpha 1a): biochemical pActivity 6.15
- TUBB1 (tubulin beta 1 class VI): biochemical pActivity 6.15
- TUBB2A (tubulin beta 2A class IIa): biochemical pActivity 6.15
- TUBA1B (tubulin alpha 1b): biochemical pActivity 6.15
- TUBA3E (tubulin alpha 3e): biochemical pActivity 6.15
- TUBA4A (tubulin alpha 4a): biochemical pActivity 6.15
- EGFR (epidermal growth factor receptor): inhibitor; biochemical pActivity 7.52
- TUBB4B (tubulin beta 4B class IVb): biochemical pActivity 6.15
